negative regulation of dendritic spine development
Macaca mulatta, Gene Ontology annotations

Any process that decreases the rate, frequency, or extent of dendritic spine development, the process whose specific outcome is the progression of the dendritic spine over time, from its formation to the mature structure.

Identifier: GO:0061000
Parent terms: is a negative regulation of developmental process; is a regulation of dendritic spine development
Regulates: negatively regulates dendritic spine development
Child terms with annotated genes: negative regulation of dendritic spine morphogenesis (3)
Aspect: biological process
Evidence codes: IEA electronic annotation

Genes annotated directly (1):
- PTPRS (protein tyrosine phosphatase receptor type S): involved in, IEA

Further genes annotated to more specific terms (3):
EFNA1 NGEF NLGN1
